Organism: Homo sapiens
Source: Orphanet rare diseases and associated genes

Associated genes (1):
- RBP4 (retinol binding protein 4): disease-causing germline mutation(s) (loss of function), PMID:23189188

Disease: Progressive retinal dystrophy due to retinol transport defect
Progressive retinal dystrophy due to retinol transport defect is a rare, genetic, metabolite absorption and transport disorder characterized by progressive rod-cone dystrophy, usually presenting with impaired night vision in childhood, progressive loss of visual acuity and severe retinol deficiency without keratomalacia. Association with ocular colobomas, severe acne and hypercholesterolemia has been reported.
Identifier: ORPHA:352718
Parent terms: is a Disorder of other vitamins and cofactors metabolism and transport; is a Rare genetic isolated progressive generalized retinal disorder; is a Rare isolated progressive generalized retinal disorder
